GO term: positive regulation of odontoblast differentiation
Species: Bos taurus
Database: Gene Ontology annotations
Description: Any process that activates or increases the frequency, rate or extent of odontoblast differentiation.
Identifier: GO:1901331
Synonyms: up regulation of odontoblast differentiation; up-regulation of odontoblast differentiation; upregulation of odontoblast differentiation
Parent terms: is a regulation of odontoblast differentiation; is a positive regulation of neuroepithelial cell differentiation
Regulates: positively regulates odontoblast differentiation
Aspect: biological process
Evidence codes: IEA electronic annotation; ISS sequence or structural similarity

Genes annotated directly (2):
- BMP4 (bone morphogenetic protein 4): involved in, IEA; ISS
- IPO7 (importin 7): involved in, IEA
